Organism: Rattus norvegicus
Source: miEAA, miRWalk Pathways mature

microRNAs (5):
rno-miR-1-3p, rno-miR-132-3p, rno-miR-21-5p, rno-miR-384-5p, rno-miR-494-3p

microRNA set: rno04070 Phosphatidylinositol signaling system
